GO term: ATP hydrolysis activity
Species: Rattus norvegicus
Database: Gene Ontology annotations
Description: Catalysis of the reaction: ATP + H2O = ADP + H+ phosphate. ATP hydrolysis is used in some reactions as an energy source, for example to catalyze a reaction or drive transport against a concentration gradient.
Identifier: GO:0016887
Synonyms: adenosine 5'-triphosphatase activity; adenosine triphosphatase activity; adenosinetriphosphatase activity; ATP hydrolase activity; ATP phosphohydrolase activity
Parent terms: is a ribonucleoside triphosphate phosphatase activity; part of ATP-dependent activity
Aspect: molecular function
Evidence codes: EXP inferred from experiment; IBA biological aspect of ancestor; IDA direct assay; IEA electronic annotation; IMP mutant phenotype; ISO sequence orthology; ISS sequence or structural similarity; NAS non-traceable author statement; TAS traceable author statement

Genes annotated directly (40):
- Entpd1 (ectonucleoside triphosphate diphosphohydrolase 1): enables, IDA PMID:18841405; EXP PMID:22100451; EXP PMID:9221928; EXP PMID:9364474; 2 more
- Srcap (Snf2-related CREBBP activator protein): enables, IBA; ISO
- Psmc1 (proteasome 26S subunit, ATPase 1): enables, TAS PMID:8607789; IEA
- Entpd2 (ectonucleoside triphosphate diphosphohydrolase 2): enables, EXP PMID:10231370; EXP PMID:11229804; EXP PMID:15362980; IDA PMID:16414200; 4 more
- C1h10orf88 (similar to human chromosome 10 open reading frame 88): enables, ISS; IBA; IEA; ISO
- Atp5pb (ATP synthase peripheral stalk-membrane subunit b): contributes to, IDA PMID:10887193
- Entpd8 (ectonucleoside triphosphate diphosphohydrolase 8): enables, EXP PMID:17095758; IEA; ISO
- Abcg8 (ATP binding cassette subfamily G member 8): contributes to, IEA; ISO | enables, IEA
- Atp5f1c (ATP synthase F1 subunit gamma): contributes to, IDA PMID:2894844
- Katna1 (katanin catalytic subunit A1): enables, TAS PMID:15215300; IEA; IBA; ISO
- Slc25a16 (solute carrier family 25 member 16): enables, ISS; IEA
- Abcg5 (ATP binding cassette subfamily G member 5): contributes to, IEA; ISO | enables, IEA
- Chd5 (chromodomain helicase DNA binding protein 5): enables, ISS; IBA; IEA
- Vcp (valosin-containing protein): enables, IMP PMID:18332143; IDA PMID:7806566; IEA; ISS; 2 more
- Kif5c (kinesin family member 5C): enables, EXP PMID:27452403; IDA PMID:7602588
- Atp5f1d (ATP synthase F1 subunit delta): contributes to, IDA PMID:2894844
- Myh7 (myosin heavy chain 7): enables, IMP PMID:15471982
- Hspa8 (heat shock protein family A (Hsp70) member 8): enables, IDA PMID:20060297; IDA PMID:9528774; IEA; ISS; 2 more
- Myo5b (myosin Vb): enables, IDA PMID:18984164
- Myh1 (myosin heavy chain 1): enables, TAS PMID:8227143
- Atp5f1a (ATP synthase F1 subunit alpha): contributes to, IDA PMID:2894844
- Abcc6 (ATP binding cassette subfamily C member 6): enables, IDA PMID:12069597; IEA
- Dna2 (DNA replication helicase/nuclease 2): enables, ISS; IEA
- Chd6 (chromodomain helicase DNA binding protein 6): enables, ISS; IBA; IEA; ISO
- Nsf (N-ethylmaleimide sensitive factor, vesicle fusing ATPase): enables, IDA PMID:11062069; IDA PMID:11931741; IEA; IBA; 1 more
- Ddx25 (DEAD-box helicase 25): enables, IDA PMID:10608860; IEA
- Psmc5 (proteasome 26S subunit, ATPase 5): enables, IDA PMID:9287326; IEA
- Afg2b (AAA ATPase AFG2B): enables, IEA; ISS; IBA
- Atp5po (ATP synthase peripheral stalk subunit OSCP): contributes to, IDA PMID:9753477
- Atp5f1b (ATP synthase F1 subunit beta): contributes to, IDA PMID:2894844 | enables, IDA PMID:12511957
- Kif1b (kinesin family member 1B): enables, IDA PMID:19744141; IBA
- Chd7 (chromodomain helicase DNA binding protein 7): enables, IBA; ISO
- Tap1 (transporter 1, ATP binding cassette subfamily B member): enables, IDA PMID:17018292; IEA
- Atp5pf (ATP synthase peripheral stalk subunit F6): contributes to, IDA PMID:1829963
- Fignl2 (fidgetin-like 2): enables, IEA; ISS; IBA
- Ino80 (INO80 complex ATPase subunit): enables, IBA; ISO
- Psmc4 (proteasome 26S subunit, ATPase 4): enables, TAS PMID:8607789; IEA
- Myo9b (myosin IXb): enables, IDA PMID:16179355; IMP PMID:16179355; IBA
- Atp5f1e (ATP synthase F1 subunit epsilon): contributes to, IDA PMID:2894844
- Ide (insulin degrading enzyme): enables, IDA PMID:17259336

Genes annotated directly: enables, ISO (53):
- Brip1 (BRCA1 interacting DNA helicase 1)
- Nlrp1a (NLR family, pyrin domain containing 1A)
- Ddx41 (DEAD-box helicase 41)
- Helq (helicase, POLQ-like)
- Entpd7 (ectonucleoside triphosphate diphosphohydrolase 7)
- Myh3 (myosin heavy chain 3)
- Ddx20 (DEAD-box helicase 20)
- Ntpcr (nucleoside-triphosphatase, cancer-related)
- Slfn9 (schlafen family member 9)
- Msh2 (mutS homolog 2)
- Fancm (FA complementation group M)
- G3bp1 (G3BP stress granule assembly factor 1)
- Nav2 (neuron navigator 2)
- Morc2 (MORC family CW-type zinc finger 2)
- Helz2 (helicase with zinc finger 2)
- Zgrf1 (zinc finger, GRF-type containing 1)
- Ddx50 (DExD-box helicase 50)
- Chd9 (chromodomain helicase DNA binding protein 9)
- Rad51 (RAD51 recombinase)
- Fbh1 (F-box DNA helicase 1)
- Mcm4 (minichromosome maintenance complex component 4)
- Helb (DNA helicase B)
- Entpd3 (ectonucleoside triphosphate diphosphohydrolase 3)
- Hells (helicase, lymphoid specific)
- Rad54b (RAD54 homolog B)
- Nlrp10 (NLR family, pyrin domain containing 10)
- Chd2 (chromodomain helicase DNA binding protein 2)
- Aqr (aquarius intron-binding spliceosomal factor)
- Myo3a (myosin IIIA)
- Mtrex (Mtr4 exosome RNA helicase)
- Dhx37 (DEAH-box helicase 37)
- Swsap1 (SWIM-type zinc finger 7 associated protein 1)
- Myh8 (myosin heavy chain 8)
- Ercc6 (ERCC excision repair 6, chromatin remodeling factor)
- Macf1 (microtubule-actin crosslinking factor 1)
- Skic2 (SKI2 subunit of superkiller complex)
- Dhx15 (DEAH-box helicase 15)
- Ddx3x (DEAD-box helicase 3, X-linked)
- Mcm7 (minichromosome maintenance complex component 7)
- Hltf (helicase-like transcription factor)
- Ercc6l (ERCC excision repair 6 like, spindle assembly checkpoint helicase)
- Zranb3 (zinc finger RANBP2-type containing 3)
- Rad54l (RAD54 like)
- Ddx17 (DEAD-box helicase 17)
- Smarca1 (SNF2 related chromatin remodeling ATPase 1)
- Setx (senataxin)
- Ddx19b (DEAD-box helicase 19B)
- Twnk (twinkle mtDNA helicase)
- Ddx42 (DEAD-box helicase 42)
- Smarca2 (SWI/SNF related BAF chromatin remodeling complex subunit ATPase 2)
- Ercc2 (ERCC excision repair 2, TFIIH core complex helicase subunit)
- Mov10 (Mov10 RNA helicase)
- Ddx11 (DEAD/H-box helicase 11)

Genes annotated directly: enables, IBA (23):
Kif21a, Kif23, Kif27, Kif15, Kif5a, Kif3c, Kif1a, Kif28, Kifc1, Kif2a, Kif18a, Kif6, Kif19, Kifc2, Kif5b, Kif2c, Kif1c, Kif17, Kif18b, Kif2b, Kif12, Kif21b, Kif22

Genes annotated directly: enables, IEA; IBA (11):
- Afg1l (AFG1 like ATPase)
- Spast (spastin)
- Hspa2 (heat shock protein family A (Hsp70) member 2)
- Katnal2 (katanin catalytic subunit A1 like 2)
- Fign (fidgetin, microtubule severing factor)
- Katnal1 (katanin catalytic subunit A1 like 1)
- Atad2b (ATPase family, AAA domain containing 2B)
- Hspa14 (heat shock protein family A (Hsp70) member 14)
- Mdn1 (midasin AAA ATPase 1)
- Hsp90ab1 (heat shock protein 90 alpha family class B member 1)
- Hspa1l (heat shock protein family A (Hsp70) member 1 like)

Genes annotated directly: enables, IEA (134):
AABR07005775.1, AABR07048992.1, Abca1, Abca12, Abca13, Abca14, Abca15, Abca16, Abca17, Abca2, Abca5, Abca6, Abca7, Abca8, Abca8a, Abca9, Abcb11, Abcb1b, Abcb4, Abcb5, Abcb7, Abcb8, Abcb9, Abcc1, Abcc10,
Abcc12, Abcc2, Abcc3, Abcc4, Abcc5, Abcc8, Abcc9, Abcd4, Abcf1, Abcf2, Abcf3, Abcg1, Abcg2, Abcg3, Abcg3l1, Abcg3l2, Abcg3l3, Abcg3l4, Afg3l1, Ak6, Atad5, Atp10a, Atp10b, Atp10d, Atp11a,
Atp11b, Atp11c, Atp12a, Atp13a1, Atp13a2, Atp13a3, Atp13a4, Atp13a5, Atp1a3, Atp1a4, Atp2a1, Atp2a2, Atp2a3, Atp2b2, Atp2b3, Atp2b4, Atp2c1, Atp2c2, Atp4a, Atp6v1a, Atp7a, Atp7b, Atp8a1, Atp8a2, Atp8b1,
Atp8b2, Atp8b3, Atp8b4, Atp8b5, Atp9a, Atp9b, Atrx, Btaf1, Cct6a, Cct6b, Cct7, Cct8, Cct8l2, Cdc6, Chtf18, Ddx46, Ddx52, Ddx54, Ddx59, Dhx29, Dhx40, Dnah11, Drc11, Drc11l, ENSRNOG00000065543,
ENSRNOG00000070967, Haus8l2, Hspa4, Hsph1, Hyou1, LOC134480646, Lonp2, Mlh1, Mlh3, Morc3, Morc4, Nav3, Nvl, Orc1, Orc4, Pms1, Potec, Psmc2, Psmc3, Psmc6, Rfc1, Rfc2, Rfc4, Rfc5, Smc1a,
Smc1b, Smc2, Smc3, Smc4, Smc6, Tap2, Tor2a, Tor4a, Trip13

Genes annotated directly: enables, ISS (5):
- Acta2 (actin alpha 2, smooth muscle)
- Actc1 (actin, alpha, cardiac muscle 1)
- Actg1l1 (actin, gamma 1 like 1)
- Actg2 (actin gamma 2, smooth muscle)
- Actg1 (actin, gamma 1)

Genes annotated directly: enables, IEA; IBA; ISO (8):
Trap1 Pex1 Afg2a Hspa1b Hspa1a Ola1 Hspa13 Atad2

Genes annotated directly: enables, IEA; ISS; IBA; ISO (10):
- Clpb (ClpB family mitochondrial disaggregase)
- Clpx (caseinolytic mitochondrial matrix peptidase chaperone subunit X)
- Fignl1 (fidgetin-like 1)
- Get3 (guided entry of tail-anchored proteins factor 3, ATPase)
- Hsp90aa1 (heat shock protein 90 alpha family class A member 1)
- Hsp90b1 (heat shock protein 90 beta family member 1)
- Hspa5 (heat shock protein family A (Hsp70) member 5)
- Hspa9 (heat shock protein family A (Hsp70) member 9)
- Pex6 (peroxisomal biogenesis factor 6)
- Vps4a (vacuolar protein sorting 4 homolog A)

Genes annotated directly: enables, IEA; ISO (46):
Bcs1l, Smchd1, Abce1, Pfn2, Ifih1, Ythdc2, Ddx49, Afg3l2, Lonp1, Ddx55, Abca4, Abcb1a, Wrn, Mcm3, Atf7ip, Ttf2, Ddx39a, Dhx58, Pms2, Dhx34, Xrcc5, Chd1l, Carns1, Ruvbl2, Blm,
Eif4a2, Rtel1, Abcb10, Rnf213, Shoc1, Polq, Tor1b, Rig1, Atp1a1, Upf1, Smarca5, Rad54l2, Pif1, Vps4b, Myo19, Mcm2, Vwa8, Rhobtb3, Atp1a2, Xrcc6, Abcd2

Genes annotated directly: enables, ISS; IEA; ISO (26):
Supv3l1 Ascc3 Ddx1 Ddx21 Ddx39b Smarca4 Recql Ruvbl1 Dhx36 Nlrp3 Mcm6 Tdrd9 Smpdl3a Snrnp200 Mcm9 Ighmbp2 Recql5 Eif4a3 Smarcad1 Dhx30 Ddx4 Ercc3 Rhot2 Mcm8 Smarcal1
Alpl

Genes annotated directly: enables, ISS; ISO (6):
Myo5a, Acta1, Myo1e, Actb, Rnf135, Rhot1

Genes annotated directly: enables, IEA; ISS; ISO (16):
Cct4, Rad50, Abcd1, Wrnip1, Cftr, Abcd3, Tor3a, Abcb6, Atad1, Tor1a, Yme1l1, Abca3, Abcg4, Atad3a, Atp2b1, Cct5

Genes annotated directly: enables, IBA; IEA; ISO (6):
- Chd3 (chromodomain helicase DNA binding protein 3)
- Chd4 (chromodomain helicase DNA binding protein 4)
- Chd8 (chromodomain helicase DNA binding protein 8)
- Dhx9 (DExH-box helicase 9)
- Kif14 (kinesin family member 14)
- Kif20b (kinesin family member 20B)

Genes annotated directly: enables, IEA; ISS (4):
Cct2, Cct3, Spg7, Tcp1

Shown not to apply (4):
- Clu (clusterin): enables, ISS; ISO
- Kif26a (kinesin family member 26A): enables, ISO
- Myo18a (myosin XVIIIa): enables, ISO
- Rsf1 (remodeling and spacing factor 1): enables, ISO

Complexes and other annotated entities (1):
- Vcp-Nsfl1c AAA ATPase complex: enables, NAS PMID:16601695
